# Pou2f1 (POU domain, class 2, transcription factor 1) (part 1 of 3)

Organism: Mus musculus
Source: UniBind robust binding sites
Method: ChIP-seq peaks with a well-placed motif match, within 1000 bases of a transcription start site; from most of the collection's experiments

Genes with a site, most supported first (8263):
ENSMUSG00000094655, ENSMUSG00000093956, ENSMUSG00000093843, Acsl3, Utp14b, Phlpp1, Gm20753, Rnu4atac, ENSMUSG00000107722, Rab29, ENSMUSG00000094131, Tmem259, ENSMUSG00000095615, Pwp1, Zmiz2, Fbxo48, Eldr, Polr2a, ENSMUSG00000065944, Cdr2l, H3f3b, Rab10os, Gm22973, Jag2, H2ac14-ps,
ENSMUSG00000105238, H2bc14, H2bc12, H2ac12, ENSMUSG00000104608, H2bc7, H2ac7, ENSMUSG00000105924, H2bc3, H2ac5-ps, ENSMUSG00000106595, Kctd9, Cdca2, Tef, Etv5, Itsn1, Cryzl1, Prrc2a, Gm17705, Srf, Gm41693, Tcf4, Esrra, Fnbp4, Blcap,
Osbpl2, Dido1, Gm42743, Gm20628, H2bc18, Ccdc107, Rmrp, ENSMUSG00000096280, Dffa, Kcnab2, Nphp4, Arpc3, Kdm2b, Mepce, Zcwpw1, Rny3, ENSMUSG00000030337, Ube2s, Opa3, ENSMUSG00000097266, Gm26920, Zfp566, Zfp175, Emc10, Garin5a,
2900076A07Rik, Ypel3, ENSMUSG00000055323, Mir210, Tti2, Snord13, Ell, Ocel1, Mphosph6, ENSMUSG00000074065, Plppr2, ENSMUSG00000094201, ENSMUSG00000095738, ENSMUSG00000065037, C920006O11Rik, Pfkfb4, Gm38004, Ppp2r3d, Mrpl15, Lypla1, Gm37988, Tcea1, Atp6v1h, Rb1cc1, ENSMUSG00000090031,
Pcmtd1, Rrs1, Vcpip1, Gm39590, Cops5, Cspp1, Arfgef1, Lactb2, Terf1, Ube2w, Gm38342, Mcm3, Gm20587, Paqr8, 6720483E21Rik, Efhc1, Tram2, Gm28287, Tmem14a, Smap1, Sdhaf4, ENSMUSG00000102495, Lmbrd1, Phf3, Ptp4a1,
Prim2, 1700001G17Rik, Rab23, Bag2, Zfp451, Imp4, Vma22, Ptpn18, ENSMUSG00000101223, Arhgef4, Smim39, Plekhb2, Hs6st1, Neurl3, Cnnm3, Sema4c, ENSMUSG00000087589, Cox5b, Zap70, Gm18828, Tmem131, Inpp4a, ENSMUSG00000102231, Unc50, Coa5,
Mgat4a, Tsga10, Gm26805, Lipt1, Mrpl30, Mitd1, Eif5b, Txndc9, Rev1, Aff3, Chst10, Mir6349, Rpl31, Cnot11, Rnf149, AI597479, Tgfbrap1, Fhl2, Tpp2, Poglut2, Bivm, Ercc5, Wdr75, Slc39a10, Nabp1,
Gm17767, Stat4, Gm31812, Gls, Nemp2, Inpp1, Osgepl1, Asnsd1, Gm28551, Asdurf, Stk17b, Ccdc150, Gm36955, Coq10b, ENSMUSG00000103030, Mob4, Boll, 1700066M21Rik, 4930558J18Rik, Sgo2a, Bzw1, Clk1, Gm20257, Cflar, Casp8,
Stradb, Trak2, Tmem237, ENSMUSG00000097573, Sumo1, Nop58, Gm37977, Fam117b, Cyp20a1, Raph1, Cd28, Ctla4, Icos, Fastkd2, Mdh1b, Klf7, Mettl21a, Gm28982, Ccnyl1, 2810408I11Rik, Fzd5, Idh1, Rpe, Kansl1l, Bard1,
Atic, Mreg, ENSMUSG00000094050, Tmem169, Pecr, Xrcc5, Smarcal1, Rpl37a, Arpc2, Aamp, Pnkd, Gm29358, Ctdsp1, Cnot9, Usp37, Rnf25, Stk36, Ttll4, Cnppd1, Retreg2, Zfand2b, Abcb6, Ankzf1, Atg9a, Glb1l,
Stk16, Tuba4a, Dnajb2, Dnpep, Gmppa, Chpf, Tmem198, Mir6352, Farsb, Ap1s3, Wdfy1, ENSMUSG00000104497, Cul3, Dock10, Gm38062, Rhbdd1, Mff, ENSMUSG00000097564, Slc19a3, Trip12, Cab39, Itm2c, Gm28884, Gm28100, Spata3,
Armc9, Nucleolin, ENSMUSG00000073627, Gm37152, Cops7b, Dis3l2, Eif4e2, Atg16l1, Dgkd, Usp40, Dnajb3, Arl4c, Agap1, Cops8, Ilkap, Hes6, Per2, Asb1, Ndufa10, Rnpepl1, 5033417F24Rik, Capn10, Septin2, Hdlbp, Sept2,
Stk25, Gm28536, Thap4, Atg4b, D2hgdh, Fam174a, St8sia4, Macir, Gm53038, Zcchc2, Gm7160, Bcl2, Vps4b, Tsn, Nifk, Clasp1, Ralb, Dbi, 3110009E18Rik, Actr3, Slc35f5, Rab3gap1, Ubxn4, Mcm6, Dars1,
Cd55, ENSMUSG00000085526, Mapkapk2, ENSMUSG00000089256, Dyrk3, Eif2d, Rassf5, Ctse, Slc41a1, Nucks1, Nuak2, Rbbp5, 6030442K20Rik, Mdm4, Gm29257, Ppp1r15b, Gm26616, Etnk2, Snrpe, Zbed6, Zc3h11a, Btg2, Tmem183a, Cyb5r1, Adipor1,
Klhl12, Gm37935, ENSMUSG00000096712, Kdm5b, Ppp1r12b, Ube2t, Arl8a, Rnpep, Timm17a, Ipo9, Csrp1, Gm37552, Camsap2, Ddx59, 9230116N13Rik, ENSMUSG00000104509, Gm24086, ENSMUSG00000097448, Gm26979, ENSMUSG00000104291, Dennd1b, Gm37045, Zbtb41, Aspm, Cdc73,
Uchl5, Ro60, Gm29170, Rgs2, Rgs1, Ptgs2, Ptgs2os, Tpr, Odr4, Ivns1abp, ENSMUSG00000100954, Swt1, Trmt1l, Arpc5, Rgl1, Smg7, Lamc1, Rgs16, Rnasel, C230024C17Rik, Stx6, Xpr1, Acbd6, Qsox1, Tor1aip1,
Tor1aip2, Axdnd1, Soat1, Tor3a, Ralgps2, ENSMUSG00000101905, Mrps14, Cacybp, 4933417C20Rik, Rc3h1, Zbtb37, Gas5, Gm26224, Gm22357, Gm22489, Cenpl, Dars2, Klhl20, Prdx6, Tnfsf4, Fasl, Prrc2c, Kifap3, Slc19a2, Nme7,
Blzf1, Atp1b1, Tiprl, Mpc2, Dcaf6, Rcsd1, Creg1, ENSMUSG00000102363, Gm37856, Tada1, Pogk, Gm37982, Uck2, ENSMUSG00000102909, Tmco1, Aldh9a1, Nuf2, Hsd17b7, 3110045C21Rik, Uap1, Gm37748, Atf6, ENSMUSG00000053925, Dusp12, Gm26620,
Cfap126, Mpz, Sdhc, Tomm40l, Ndufs2, B4galt3, Ppox, Usp21, Ufc1, Dedd, Pfdn2, Nit1, Klhdc9, Usf1, F11r, Alyref2, ENSMUSG00000091993, ENSMUSG00000094668, Ly9, Mir7683, Slamf7, Cd48, ENSMUSG00000103083, Ncstn, Copa,
Pex19, Dcaf8, Pea15a, Pigm, Tagln2, Cfap45, 4933439K11Rik, Dusp23, Ifi203, Or10aa1, Fh1, Opn3, Chml, Exo1, Akt3, Zbtb18, Gm26801, Desi2, 4930527J03Rik, Hnrnpu, Smyd3, Ahctf1, ENSMUSG00000073486, Coq8a, Parp1,
Lin9, Acbd3, Sde2, Pycr2, Ephx1, Cnih4, Wdr26, Lbr, Srp9, Degs1, Fbxo28, ENSMUSG00000102234, Aida, Brox, Mia3, Taf1a, Dusp10, 1700056E22Rik, Rab3gap2, Bpnt1, Eprs1, ENSMUSG00000097261, Rrp15, ENSMUSG00000097784, Spata17,
Gpatch2, Smyd2, Flvcr1, ENSMUSG00000097845, Atf3, D730003I15Rik, Nenf, Pacc1, Ppp2r5a, Lpgat1, Nek2, Gm38037, Slc30a1, 1700034H15Rik, Utp25, Irf6, A130010J15Rik, Gm32250, Cd46, ENSMUSG00000099208, Mthfd1l, Akap12, Zbtb2, Rmnd1, Dcph1,
Fbxo5, Mtrf1l, Ulbp1, Lrp11, Pcmt1, Nup43, Lats1, Ginm1, B430219N15Rik, Ppil4, Zc3h12d, Gm24726, Tab2, ENSMUSG00000112146, Rab32, Ltv1, Adat2, Pex3, Aig1, ENSMUSG00000019865, Vta1, Heca, Hebp2, Arfgef3, Gm32926,
Tnfaip3, Ifngr1, Slc35d3, Map3k5, Ahi1, Gm48189, Gm33728, Hbs1l, E030030I06Rik, ENSMUSG00000097705, Stx7, Epb41l2, L3mbtl3, Cenpw, Hint3, Ncoa7, Hddc2, Tspyl1, Tspyl4, Nt5dc1, ENSMUSG00000046463, Marcks, ENSMUSG00000097742, Tube1, Fam229b,
Fyn, Traf3ip2, Gm16364, Slc60a2b, ENSMUSG00000097890, Mfsd4b3-ps, Slc60a2a, Rpf2, Gtf3c6, ENSMUSG00000065870, Snord3a, Amd1, Cdk19, ENSMUSG00000038491, Zbtb24, Mical1, Smpd2, Ppil6, Cd164, Cep57l1, Sesn1, Foxo3, Snx3, Ostm1, Gm48671,
Bend3, 1700027J07Rik, Atg5, Hace1, Ascc3, Gopc, Gm47580, Nus1, Man1a, Gm16998, Tbc1d32, Hsf2, 4930467K11Rik, Serinc1, Gcc2, Lims1, Ranbp2, Ccdc138, P4ha1, Mcu, ENSMUSG00000071280, Micu1, Dnajb12, Anapc16, Ascc1,
Psap, Eif4ebp2, Ppa1, Sar1a, ENSMUSG00000112581, Tysnd1, Hk1, Hk1os, Supv3l1, 4930507D05Rik, Vps26a, Srgn, Kifbp, ENSMUSG00000105203, Ddx21, Gm47257, Ddx50, Slc25a16, Dna2, Rufy2, Hnrnph3, Pbld2, Dnajc12, Ctnna3, Reep3,
Jmjd1c, Nrbf2, Gm32255, Egr2, ENSMUSG00000112619, Zfp365, Rhobtb1, A930033H14Rik, Ccdc6, Tfam, Ube2d1, Zwint, Gnaz, Adora2a, Snrpd3, Gucd1, Ggt5, ENSMUSG00000055872, Ddt, Mif, Derl3, Smarcb1, Pcnt, Lss, Slc19a1,
Pofut2, Gm10941, Adarb1, Slx9, Itgb2, Pttg1ip, Sumo3, Gm49325, Ube2g2, Cfap410, Gatd3a, Trappc10, Rrp1, Cstb, Pdxk, Hacl2, 2610008E11Rik, Mier2, Cdc34, Bsg, Gm25794, Rnf126, Kiss1r, R3hdm4, Abca7,
Arhgap45, Polr2e, Gpx4, Sbno2, Stk11, Cbarp, Cirbp, Fam174c, Pwwp3a, Ndufs7, Dazap1, Rps15, 2310011J03Rik, Pcsk4, Reep6, Gm15124, Gm15123, Mex3d, Mbd3, Uqcr11, Klf16, Abhd17a, Gm29093, Adat3, Scamp4,
Ap3d1, Dot1l, Sf3a2, Plekhj1, Oaz1, Sppl2b, Lsm7, Timm13, Gadd45b, Gng7, Sgta, Map2k2, Pias4, Eef2, Dapk3, ENSMUSG00000053603, ENSMUSG00000085779, Zfr2, Apba3, Mrpl54, Pip5k1c, Tbxa2r, Hmg20b, Mfsd12, Dohh,
Smim24, Celf5, S1pr4, Gna11, Sirt6, BC024063, AU041133, ENSMUSG00000112110, Zfp938, Gm4924, Uqcc6, Tdg, Hcfc2, Nfyb, Txnrd1, Gm38560, Chst11, Slc41a2, Nopchap1, Washc4, Mterf2, Rtcb, Bpifc, Fbxo7, ENSMUSG00000097692,
Syn3, 1810014B01Rik, Hsp90b1, Ttc41, ENSMUSG00000092686, ENSMUSG00000054027, Chpt1, Arl1, Gm4925, Utp20, Gas2l3, Slc17a8, Scyl2, 1500026H17Rik, Actr6, Bltp3b, Ikbip, Apaf1, Slc25a3, Tmpo, Nedd1, Gm32468, Mir7688, Lta4h, Amdhd1,
Ccdc38, Snrpf, 4933408J17Rik, Usp44, Metap2, Nr2c1, Ndufa12, Cep83, Cep83os, Plxnc1, Cradd, Socs2, 5730420D15Rik, Ube2n, Gm33377, Btg1, Cep290, Tmtc3, Rlig1, Tmtc2, Gm15663, Ccdc59, Mettl25, Ppp1r12a, E2f7,
Zdhhc17, Gm48851, ENSMUSG00000111968, Osbpl8, Bbs10, Nap1l1, Krr1, Tbc1d15, Rab21, ENSMUSG00000112301, Tmem19, Thap2, Zfc3h1, Cnot2, Gm31593, Cct2, Yeats4, Gm48772, Cpsf6, Slc35e3, Nup107, Rap1b, ENSMUSG00000112458, ENSMUSG00000112711, Ifng,
Gm49751, Dyrk2, Gm33677, Cand1, Llph, Lemd3, Gns, Rassf3, ENSMUSG00000111926, Gm35696, Tbk1, Srgap1, Ppm1h, Mir8104, Mon2, Atp23, Ctdsp2, Tsfm, Mettl1, Eef1akmt3, Cdk4, Tspan31, A730063M14Rik, Os9, B4galnt1,
Slc26a10, Pip4k2c, Ddit3, ENSMUSG00000092384, LOC139637967, Mars1, Gli1, Inhbe, R3hdm2, Stat6, ENSMUSG00000040195, ENSMUSG00000087163, Naca, Ptges3, Atp5f1b, Snord59a, ENSMUSG00000111947, Rbms2, Gls2, Spryd4, Cnpy2, Coq10a, Ankrd52, ENSMUSG00000088393, Rnf41,
Smarcc2, Mir8105, Myl6, Myl6b, Esyt1, Gm29585, Zc3h10, Erbb3, Ikzf4, Gm26876, Suox, Rab5b, Cdk2, Pym1, Ormdl2, Sarnp, Gdf11, Bloc1s1, Patz1, Limk2, Rnf185, 8430429K09Rik, Selenom, Morc2a, Tug1,
Osbp2, 4921536K21Rik, Dusp18, Sec14l2, Sf3a1, Ccdc157, Tbc1d10a, Castor1, Osm, Lif, Hormad2, Mtmr3, Zmat5, Uqcr10, Nf2, Nipsnap1, Thoc5, Nefh, Ewsr1, Rhbdd3, Kremen1, Znrf3, Xbp1, Ccdc117, Mrps24,
Urgcp, Ube2d-ps, Dbnl, Pgam2, Polm, Pold2, Nudcd3, A730071L15Rik, Ddx56, Ogdh, ENSMUSG00000086839, Purb, Snora9, Snhg15, Ccm2, ENSMUSG00000084231, Tbrg4, Zpbp, Gm11998, Ikzf1, Fignl1, Sec61g, Plek, Pno1, Dnaaf10,
C1d, Etaa1, ENSMUSG00000086468, Spred2, Rab1a, Slc1a4, Sertad2, Aftph, B3gnt2, ENSMUSG00000092626, Zrsr1, Commd1, Commd1b, Cct4, Sanbr, Pus10, Pex13, Rel, Papolg, ENSMUSG00000084769, Fancl, Ccdc88a, Mtif2, Rps27a, Clhc1,
Rtn4, Sptbn1, Psme4, Asb3, Erlec1, Bod1, Snrnp25, Nprl3, Fbxw11, Npm1, Ranbp17, 4930469K13Rik, Dock2, Spdl1, ENSMUSG00000085090, Rars1, Mat2b, Pttg1, Slu7, Ttc1, Ebf1, Gm37695, Clint1, Lsm11, Med7,
Havcr2, Rack1, Gm25296, Trim7, Irgm1, Ifi47, ENSMUSG00000082116, Zfp62, Mgat1, Cnot6, Mapk9, Rnf130, Mrnip, Sqstm1, Maml1, Canx, Rufy1, Clk4, Msantd5l, Phykpl, Hnrnpab, Rmnd5b, N4bp3, D930048N14Rik, Trappc2b,
Sec24a, Sar1b, Skp1, 9530068E07Rik, Hspa4, Aff4, Uqcrq, Rad50, Irf1, Slc22a5, P4ha2, Csf2, Fnip1, Rapgef6, Cdc42se2, Lyrm7, Tnip1, Anxa6, Slc36a3os, Slc36a1, Atox1, Sap30l, 2010001A14Rik, Larp1, Cnot8,
Mrpl22, Irgm2, Igtp, Zfp692, Sh3bp5l, Zfp672, Gm12258, 2810021J22Rik, Zfp39, ENSMUSG00000086063, Rnf187, Trim17, H2ac25, H2bc26, ENSMUSG00000106175, Trim11, 2310058D17Rik, Iba57, Guk1, Mrpl55, 2610507I01Rik, 2310033P09Rik, ENSMUSG00000072898, Arf1, Zfp867,
Flcn, ENSMUSG00000087249, Cops3, Med9, Med9os, Rasd1, 4930412M03Rik, Srebf1, Tom1l2, Drc3, Gid4, Atpaf2, Drg2, Alkbh5, Llgl1, Top3a, Smcr8, Shmt1, Dhrs7b, Tmem11, Natd1, Map2k3os, Map2k3, Usp22, Aldh3a2,
Gm45605, Mapk7, B9d1, ENSMUSG00000060808, Sack1g, Ulk2, Akap10, Specc1, Adora2b, Zswim7, Ttc19, Ncor1, Ubb, ENSMUSG00000087120, Trpv2, Zfp286, Tvp23b, Hs3st3b1, Hs3st3a1, Elac2, Map2k4, Zkscan6, Adprm, Sco1, Myh10,
Ndel1, Pfas, Ctc1, Tmem107, Snord118, Vamp2, Per1, Cntrob, Trappc1, Kcnab3, Rnf227, Kdm6bos, Atp1b2, Mpdu1, Mir1934, Cd68, Senp3, Tnfsf13os, Zbtb4, Spem3, Nlgn2, Plscr3, Gps2, Eif5a, Ybx2,
Ctdnep1, Elp5, ENSMUSG00000105100, Phf23, Dvl2, Acadvl, Dlg4, Slc16a13, Bcl6b, Bacc1, Pelp1, Arrb2, Med11, Psmb6, Pld2, ENSMUSG00000072768, Mink1, Slc25a11, Rnf167, Spag7, Camta2, Kif1c, Inca1, Rabep1, Dhx33,
Derl2, Mis12, Pimreg, Xaf1, Ube2g1, Ankfy1, Zzef1, Cyb5d2, Ncbp3, Ctns, Shpk, Cluh, Pafah1b1, Mettl16, Mir132, Mir212, 1700016P03Rik, Dph1, Rpa1, Smyd4, Wdr81, Mir22hg, Prpf8, Slc43a2, ENSMUSG00000109715,
Pitpna, Inpp5k, Myo1c, Crk, Ywhae, Liat1, Tlcd3a, Dbil5, Gemin4, Glod4, Mrm3, Nxn, Gosr1, Blmh, Nsrp1, Mir423, Ssh2, Coro6, Abhd15, Nufip2, Myo18a, Dhrs13, Dhrs13os, Eral1, Tlcd1,
Mir7653, Supt6, Sdf2, Bltp2, Spag5, Aldoc, Pigs, Unc119, Sarm1, Ift20, Tnfaip1, Tmem97, ENSMUSG00000085941, Ksr1, Wsb1, Nf1, ENSMUSG00000070354, Evi2a, Rab11fip4os1, ENSMUSG00000084969, Mir193a, Suz12, Zfp207, Cdk5r1, Cct6b,
Zfp830, Lig3, Gm11423, Rad51d, Nle1, Slfn8, Slfn10, Slfn2, ENSMUSG00000083161, Slfnlnc, ENSMUSG00000064856, AA465934, Pex12, Ap2b1, Ccl4, Synrg, Dusp14, Tada2a, Aatf, Mrm1, Ggnbp2, Myo19, Pigw, Znhit3, Usp32,
Ppm1d, Bcas3, ENSMUSG00000069785, Ints2, Med13, Rnft1, Tubd1, Rps6kb1, Cltc, Dhx40, Ypel2, Ska2, Prr11, Trim37, Gm11491, Rad51c, Tex14, ENSMUSG00000095969, ENSMUSG00000096205, ENSMUSG00000098943, ENSMUSG00000105025, ENSMUSG00000099291, ENSMUSG00000104856, ENSMUSG00000098641, ENSMUSG00000104896,
ENSMUSG00000098925, ENSMUSG00000105115, Supt4a, Dynll2, Srsf1, Gm11508, Mrps23, Msi2, C030037D09Rik, Akap1, Scpep1, Trim25, Dgke, Mmd, Hlf, Cox11, Stxbp4, Utp18, Mbtd1, Spag9, Tob1, Rsad1, Acsf2, Lrrc59, Pdk2,
Kat7, Gm11520, Fam117a, Gm11521, Slc35b1, Gm29477, Zfp652, Zfp652os, Phospho1, Snf8, Atp5mc1, Snx11, Cbx1, Nfe2l1, Cdk5rap3, D030028A08Rik, Pnpo, Sp2, Sp6, Gm11532, Mrpl10, Lrrc46, Osbpl7, Gm11574, Tbkbp1,
Kpnb1, Npepps, Gm11592, Mrpl45, Socs7, Srcin1, Epop, ENSMUSG00000085586, ENSMUSG00000093004, Cisd3, Pcgf2, Psmb3, Pip4k2b, Mir8102, Cwc25, Snora21, Rpl23, Lasp1, Fbxo47, Gm11630, Cacnb1, Gm11629, Rpl19, Pgap3, Mien1,
Gm12352, Ormdl3, Nr1d1, Gm12359, Casc3, Wipf2, Cdc6, Rara, Gjd3, Eif1, Hap1, Klhl10, Nt5c3b, Klhl11, Odad4, Cnp, Nkiras2, Kat2a, Hspb9, Kcnh4, Ghdc, Naglu, Mlx, Retreg3, Tubg1,
Plekhh3, Ezh1, Vps25, Becn1, Psme3, Aarsd1, Rundc1, Gm27029, Ptges3l, Rpl27, Ifi35, Rdm1, ENSMUSG00000065767, ENSMUSG00000064702, ENSMUSG00000065251, Arl4d, Dhx8, Tmem101, Lsm12, Hdac5, Mir8101, Tmub2, Rundc3a, Slc25a39, Eftud2,
Dnaaf19, Dcakd, Hexim1, Spata32, Map3k14, ENSMUSG00000078635, Arhgap27, Plekhm1, Gosr2, C130046K22Rik, Arf2, Mapt, ENSMUSG00000106014, Kansl1, Itgb3, Tanc2, Cyb561, Gm9910, Dcaf7, Taco1, ENSMUSG00000085255, Map3k3, Ddx42, Ccdc47, Ftsj3,
Psmc5, Tcam1, Ern1, Snord104, Gm22711, ENSMUSG00000105884, Tex2, Pecam1, Milr1, Polg2, Smurf2, ENSMUSG00000099125, Kpna2, 1810010H24Rik, Bptf, Gm11714, Pitpnc1, Psmd12, Helz, ENSMUSG00000059706, Cep112, Gna13, Gm11696, ENSMUSG00000045065, Amz2,
Arsg, Slc16a6, Wipi1, Abca5, Map2k6, Slc39a11, Cog1, Cdc42ep4, Cd300lb, Rab37, Nherf1, Fdxr, Fads6, Nt5c, Jpt1, Nup85, Mif4gd, Grb2, Recql5, Sap30bp, Galk1, Unk, Unc13d, Wbp2, Trim65,
Mrpl38, Fbf1, Acox1, Ten1, Srp68, Exoc7, Foxj1, Rnf157, Ubald2, Prpsap1, Ube2o, Mxra7, Jmjd6, Mettl23, Mfsd11, Srsf2, Tnrc6c, Tmc6, Afmid, Tk1, Socs3, Cyth1, Usp36, Cep295nl, Cant1,
Cbx2, Cbx8, Cbx4, Ccdc40, Tbc1d16, Gaa, Eif4a3, Sgsh, Slc26a11, Chmp6, Cep131, Tepsin, Ndufaf8, Slc38a10, ENSMUSG00000085636, Faap100, Oxld1, Ccdc137, Hgs, Arl16, Mrpl12, Mcrip1, Arhgdia, ENSMUSG00000102881, Alyref,
Anapc11, Pcyt2, Sirt7, Mir6936, Mafg, Pycr1, Aspscr1, Dcxr, Gps1, Rfng, Fasn, Ccdc57, Slc16a3, Gm11774, Ogfod3, Hexd, Narf, Foxk2, Wdr45b, Tbcd, Qtgal, Metrnl, Rab10, Gm26520, Kif3c,
Asxl2, 1110002L01Rik, Dnmt3a, Efr3b, Dnajc27, Adcy3, Itsn2, Gm3625, Sf3b6, Wdcp, Ubxn2a, Atad2b, Ldah, Hs1bp3, Pum2, Laptm4a, Wdr35, Ttc32, Smc6, Gen1, Nbas, Rock2, Slc66a3, Pdia6, Nol10,
ENSMUSG00000114024, Hpcal1, Adam17, Gm49586, Rrm2, Mboat2, 2900060N12Rik, Kidins220, ENSMUSG00000113774, Rps7, Rnaseh1, Trappc12, Eipr1, Tmem18, Sh3yl1, Acp1, Dld, Bcap29, Dus4l, Cog5, Prkar2b, Sypl1, 4933406C10Rik, Atxn7l1, F730043M19Rik,
Polr1f, Snx13, Ahr, Gm48236, Bzw2, Ankmy2, Arl4a, Arl4aos, Immp2l, Dnajb9, Mir5627, Pnpla8, Gm47096, G2e3, Heatr5a, Nubpl, Arhgap5, ENSMUSG00000064663, ENSMUSG00000064489, Egln3, Sptssa, Snx6, Mettl28, Srp54a, Ppp2r3c,
Prorp, Ralgapa1, ENSMUSG00000046747, ENSMUSG00000092949, Brms1l, Mbip, Sec23a, Pnn, Mia2, Gm24233, Fbxo33, Klhl28, Togaram1, Prpf39, Fkbp3, Fancm, Gm47870, Mis18bp1, Rps29, ENSMUSG00000099021, ENSMUSG00000105788, ENSMUSG00000106279, Mgat2, Rpl36al, 9330151L19Rik,
Gm49383, Pole2, Gm47545, Klhdc1, Nemf, ENSMUSG00000099250, ENSMUSG00000105145, ENSMUSG00000105398, Arf6, ENSMUSG00000052673, Vcpkmt, Sos2, L2hgdh, Dmac2l, Sav1, Tmx1, Actr10, Psma3, Arid4a, 3110056K07Rik, Timm9, 2700049A03Rik, Daam1, Gpr135, Jkamp,
L3hypdh, Pcnx4, Ppm1a, Trmt5, Slc38a6, Prkch, Hif1a, Snapc1, Wdr89, Zbtb1, Zbtb25, Hspa2, 4930426I24Rik, Sptb, Fntb, Churc1, Fut8, ENSMUSG00000112150, Pals1, Atp6v1d, Eif2s1, Tmem229b, Rad51b, Zfyve26, Zfp36l1,
Dcaf5, Erh, Slc39a9, Susd6, Gm47941, Srsf5, ENSMUSG00000112880, Cox16, Dpf3, Zfyve1, Rbm25, Psen1, Numb, Acot2, Gm47943, Acot6, Dnal1, Pnma1, Mideas, Fam161b, Coq6, Entpd5, Bbof1, Rnf113a2, Abcd4,
Fcf1, Arel1, Ylpm1, Prox2, Eif2b2, Mlh3, Acyp1, Nek9, Fos, Flvcr2, Ttll5, Erg28, Tgfb3, Ift43, Vash1, Irf2bpl, Cipc, Slirp, ENSMUSG00000079036, Snw1, Adck1, Gm5655, Tshr, Cep128, Gtf2a1,
ENSMUSG00000086689, Sel1l, Galc, Gm47439, Kcnk10, Zc3h14, Foxn3, Kcnk13, Psmc1, Nrde2, Gm10433, Gm48296, Gm10432, Rps6ka5, Dglucy, Ccdc88c, Ppp4r3a, D130020L05Rik, Trip11, ENSMUSG00000093579, Atxn3, Cpsf2, Ndufb1, Rin3, Lgmn,
Golga5, Itpk1, Lyset, Moap1, Ubr7, Gm20604, Gon7, Gm28051, Btbd7, Otub2, Ifi27, Dicer1, Gm47650, Glrx5, ENSMUSG00000088789, ENSMUSG00000113722, Atg2b, Gskip, Papola, Ccnk, Setd3, Cyp46a1, ENSMUSG00000112971, Wars1, Wdr25,
Ppp2r5c, Gm19605, Dync1h1, Gm35558, Wdr20, Mok, 4921507G05Rik, Zfp839, Tecpr2, Cinp, Gm48405, Ankrd9, Rcor1, Traf3, Cdc42bpb, Mark3, 2810029C07Rik, Trmt61a, Coa8, Bag5, Gm15996, Klc1, Zfyve21, Xrcc3, Ppp1r13b,
Adss1, Siva1, ENSMUSG00000103898, Cep170b, Clba1, Cdca4, Gpr132, Btbd6, Brf1, 9230104M06Rik, Pacs2, Ighv1-47, Zfp386, Esyt2, Gm48079, Ncapg2, D430020J02Rik, Cdca7l, Sp4, Sp8, Tasor2, Asb13, Net1, Gm35413, Klf6,
Pitrm1, Pfkp, Wdr37, Gm48374, Idi1, Gm48574, Gtpbp4, Larp4b, Lgals8, Ero1b, Lyst, Gng4, B3galnt2, Tbce, Ggps1, Arid4b, Psma2, Mrpl32, AW209491, Inhba, Mplkip, Sugct, Cdk13, Stard3nl, Gm42683,
Elmo1, Trim27, Zscan12, Zscan26, Nkapl, H2ac13, H2bc13, ENSMUSG00000105014, H4c11, H2ac15, H2bc15, ENSMUSG00000105580, H1f5, H2bc22, H2ac22, ENSMUSG00000106281, Zfp184, Gm11280, Gm11292, H4c9, H2bc11, H2ac11, ENSMUSG00000105433, Zfp322a, Abt1,
C230035I16Rik, H4c8, Gm11335, H3c7, H2bc9, H4c6, H2bc8, H2ac8, ENSMUSG00000104771, H2bc4, H2ac6, ENSMUSG00000104997, H4c3, H4c1, Gm22013, Ripor2, BC005537, Acot13, Tdp2, E2f3, Gm23206, Uqcrfs1, Dusp22, Exoc2, ENSMUSG00000056257,
Foxc1, Gmds, ENSMUSG00000113965, Wrnip1, Serpinb6b, Tubb2a, Psmg4, Prpf4b, ENSMUSG00000113170, Fars2, Lyrm4, ENSMUSG00000114329, ENSMUSG00000114665, Gm47754, Rreb1, Ssr1, Riok1, Cage1, Bmp6, Txndc5, Bloc1s5, Gm47400, Eef1e1, Slc35b3, ENSMUSG00000096932,
Gm47061, Pak1ip1, A730081D07Rik, Tmem14c, Smim13, Nedd9, Gm26877, Tmem170b, Hivep1, Tbc1d7, Gfod1, Sirt5, Ranbp9, Mcur1, Gm33195, Jarid2, Mylip, Fam8a1, Nup153, Nhlrc1, Zfp169, ENSMUSG00000053181, ENSMUSG00000097375, Gm37238, Ptpdc1,
Fam120a, Ninj1, Card19, Susd3, Fgd3, Bicd2, Ippk, Cenpp, Nol8, Iars1, Fbxw17, Spin1, Secisbp2, Sema4d, Gadd45g, Sptlc1, Sfxn1, Thoc3, Simc1, 4833439L19Rik, Cltb, Rnf44, Uimc1, Zfp346, Rab24,
Lman2, Grk6, Prr7, Tmed9, Caml, B230219D22Rik, Txndc15, Pcbd2, Macroh2a1, Neurog1, Smad5, ENSMUSG00000098614, ENSMUSG00000098732, Klhl3, Hnrnpa0, Idnk, Gm48295, Ubqln1, Kif27, Qng1, Hnrnpk, Rmi1, ENSMUSG00000021557, ENSMUSG00000114526, Isca1,
ENSMUSG00000089875, Dapk1, Gm47587, Gm47586, Ptch1, ENSMUSG00000102282, Zfp367, Gm47513, Habp4, Cdc14b, Prxl2c, Ctsl, Cdk20, ENSMUSG00000113696, Slc71a2, Ptdss1, Mterf3, Zfp712, ENSMUSG00000114516, Zfp708, Gm28557, Zfp759, Rsl1, Zfp458, Zfp457,
Zfp595, Gm17039, Gm28044, Zfp953, Zfp456, Gm28041, Zfp429, Zfp874a, Gm38307, Zfp874b, Zfp58, Zfp87, Gm26965, Zfp748, 9430065F17Rik, Zfp729b, Zfp729a, ENSMUSG00000114923, Zfp738, Zfp493, ENSMUSG00000113790, Ice1, Ndufs6, Mrpl36, Lpcat1,
Clptm1l, Tert, Slc12a7, Pdcd6, Sdha, Ccdc127, Zfp72, Cast, Arb2a, Arrdc3, ENSMUSG00000089827, ENSMUSG00000114554, Lysmd3, Cetn3, ENSMUSG00000097793, Tmem161b, A230107N01Rik, Ccnh, Atg10, Ssbp2, Zcchc9, Fam151b, Zfyve16, Tent2, Homer1,
Jmy, Arsb, Gm47210, Scamp1, Tbca, Aggf1, F2r, Polk, Cert1, Gm48133, Hmgcr, Gm48575, Gfm2, Nsa2, Hexb, Enc1, Ankra2, Utp15, Btf3, Gm9828, Tnpo1, ENSMUSG00000114282, Mccc2, Bdp1, Serf1,
ENSMUSG00000097022, Smn1, Gtf2h2, Rad17, ENSMUSG00000052293, ENSMUSG00000078941, Ccdc125, Cdk7, Kdg4, Ccnb1, Slc30a5, Mast4, Srek1, Trappc13, Trim23, Shld3, Ppwd1, Cenpk, Adamts6, ENSMUSG00000042590, Dimt1, Kif2a, 3830408C21Rik, Zswim6, Smim15,
Ercc8, Ndufaf2, Elovl7, Depdc1b, ENSMUSG00000090358, Pde4d, Plk2, Gpbp1, Gm15288, Gm15287, Gm15326, Ankrd55, ENSMUSG00000114656, Gm48876, Il6st, Plpp1, Mtrex, Dhx29, Ccno, Mir449c, Cdc20b, Snx18, Mocs2, Gm47776, Pelo,
Gm10734, Gm18945, Mrps30, ENSMUSG00000097411, Tmem267, 3110070M22Rik, Hmgcs1, Flnb, Abhd6, Rpp14, Pdhb, Cep15, Gm49355, Atxn7, Psmd6, Il3ra, Gm48860, Oxsm, Gm47794, Ngly1, Top2b, Nr1d2, Gm21738, Rtraf, Nudt13,
Ecd, Fam149b, Dnajc9, Mrps16, Anxa7, Usp54, ENSMUSG00000099966, Sec24c, Pofut4, Chchd1, ENSMUSG00000097577, Zswim8, Ndst2, Ap3m1, Adk, Kat6b, Samd8, Vdac2, Comtd1, A430057M04Rik, Rps24, Gm26660, Zmiz1, Gm47920, Ppif,
Slmap, Dennd6a, Pde12, ENSMUSG00000096052, Mir7672, Appl1, Hesx1, Arhgef3, Tasor, Selenok, Actr8, Dcp1a, Prkcd, Rft1, Sfmbt1, Stimate, Nek4, Glt8d1, Spcs1, Pbrm1, Gnl3, Bap1, Phf7, Eaf1, Mettl6,
Hacl1, Btd, Gm49387, Ankrd28, Dph3, Oxnad1, Ncoa4, Ercc6, Mapk8, Bmpr1a, Ccser2, Ghitm, Tspan14, Gm49180, Ero1a, Gnpnat1, Ddhd1, Mir5131, Cnih1, Gm48933, Gmfb, Cgrrf1, ENSMUSG00000061510, Wdhd1, Socs4,
Gm49150, Mapk1ip1l, ENSMUSG00000114977, Dlgap5, Fbxo34, Atg14, Ktn1, Ap5m1, Exoc5, Naa30, Parp2, Rpph1, Osgep, Apex1, Pip4p1, Gm49342, Pnp, Mettl17, Zfp219, Gm49086, Gm49256, Hnrnpc, Supt16, ENSMUSG00000097533, Chd8,
Gm43766, Tox4, Rab2b, Mettl3, Gm30214, Traj39, Traj21, Traj20, Dad1, Abhd4, Oxa1l, Mrpl52, ENSMUSG00000096030, Lrp10, ENSMUSG00000115767, Prmt5, Ajuba, Psmb5, ENSMUSG00000040840, Homez, Ppp1r3e, Pabpn1, Ngdn, Thtpa, Carmil3,
Pck2, Dcaf11, ENSMUSG00000053588, Rnf31, Psme2, Ipo4, Tm9sf1, Gm49747, Mdp1, Tinf2, Gm49067, Dhrs1, Nop9, Cbln3, Khnyn, Sdr39u1, Gzmb, Cpap, Parp4, Mphosph8, Btf3-ps18, Pspc1, Zmym5, 2410022M11Rik, Zmym2,
Gjb2, Ift88, Eef1akmt1, 1700039M10Rik, Xpo4, Lats2, Gm49361, Sap18, Mir3077, Ska3, Mrpl57, Zdhhc20, Micu2, ENSMUSG00000097303, Rcbtb1, ENSMUSG00000090881, Cab39l, Setdb2, Cdadc1, Mtmr6, Spata13, Mipep, Mipepos, Sacs, Ebpl,
Spryd7, Trim13, Dleu2, ENSMUSG00000097997, ENSMUSG00000098626, ENSMUSG00000102151, Ints6, Wdfy2, Mir8098, Ctsb, Fdft1, Neil2, Mtmr9, Pinx1, Kif13b, Extl3, Zfp395, Gm48449, Elp3, Pbk, Ccdc25, Clu, Trim35, 1700001G11Rik, Bnip3l,
Ppp2r2a, Chmp7, Tnfrsf10b, ENSMUSG00000114446, Egr3, Bin3, Pdlim2, Gm4240, Slc39a14, Polr3d, Mir320, Reep4, Nudt18, Fhip2b, Dmtn, Xpo7, Dok2, Fndc3a, Cysltr2, Rcbtb2, Lpar6, Rb1, Sucla2, Lrrc63, Lcp1,
Zc3h13, Slc25a30, Tpt1, Gm4285, Gtf2f2, Gpalpp1, Nufip1, Tsc22d1, Ccdc122, Lacc1, Dnajc15, Tnfsf11, Akap11, Dgkh, Rgcc, Naa16, Mtrf1, Kbtbd7, Kbtbd6, Sugt1, Pcdh8, Diaph3, Tdrd3, Bora, Mzt1,
ENSMUSG00000115821, Uchl3, ENSMUSG00000114980, Cln5, Fbxl3, Rbm26, Ndfip2, Tgds, Abcc4, Dnajc3, Mbnl2, Rap2a, Ipo5, Gm9395, Pcca, Tmtc4, Rimoc1, Gm2093, Oxct1, ENSMUSG00000087221, Card6, Rictor, Wdr70, Nup155, Cplane1,
Nadk2, Lmbrd2, Skp2, Spef2, Brix1, Rad1, Sub1, Mtmr12, Golph3, 1810049J17Rik, Drosha, 6030458C11Rik, ENSMUSG00000115355, Myo10, Retreg1, Zfp622, Otulinl, ENSMUSG00000115641, Dap, Marchf6, Cct5, Atpsckmt, Mtdh, Fbxo43, Polr2k,
Rnf19a, Gm34150, Pabpc1, Ywhaz, Gm34529, Gm8705, Klf10, Azin1, Gm49077, 2310043O21Rik, Slc25a32, Dcaf13, Eif3e, Emc2, Gm10373, Eny2, Nudcd1, Ebag9, Trps1, Mir1907, Med30, Ext1, Taf2, Deptor, Mtbp,
Mrpl13, Derl1, Tbc1d31, Zhx1, Gm29394, Atad2, Ntaq1, Fam91a1, Tmem65, Tyw2, Rnf139, Gm49356, Ndufb9, Tatdn1, Mtss1, Zfp572, Sqle, Washc5, Nsmce2, Gm36677, Trib1, Gm19510, ENSMUSG00000097493, Gm49498, Gm37947,
Myc, Pvt1, ENSMUSG00000098998, ENSMUSG00000098308, Cyrib, Efr3a, Phf20l1, St3gal1, ENSMUSG00000093387, Chrac1, Ago2, Ptk2, Gm49066, ENSMUSG00000099958, Ptp4a3, Them6, Ly6e, ENSMUSG00000099034, Zc3h3, Eef1d, Tigd5, Gfus, Zfp707, ENSMUSG00000116120, Ccdc166,
Scrib, Puf60, Nrbp2, Grina, Gpaa1, Cyc1, Mroh1, Hsf1, Bop1, Dgat1, Fbxl6, Slc52a2, Adck5, Slc39a4, Zftraf1, Ppp1r16a, Gpt, Lrrc14, Recql4, Arhgap39, Commd5, Rbfox2, Myh9, Txn2, Foxred2,
Eif3d, Ift27, Gm49694, Ncf4, Tst, Mpst, Gga1, ENSMUSG00000084864, Pdxp, Triobp, Gcat, Polr2f, 1700088E04Rik, Gm10863, Pla2g6, Maff, Tmem184b, Kdelr3, Ddx17, Cby1, Fam227a, Tomm22, Josd1, Gtpbp1, Sun2,
Gm16576, Dnal4, Cbx6, Npcd, Rpl3, ENSMUSG00000105167, Gm24204, Mief1, Atf4, Enthd1, Adsl, Mrtfa, 4930483J18Rik, Slc25a17, Xpnpep3, St13, Rbx1, Ep300, ENSMUSG00000080527, ENSMUSG00000103520, Rangap1, Aco2, Phf5a, Xrcc6, Desi1
